microRNA set: RREB1
Species: Homo sapiens
Database: miEAA, NPInter mature

microRNAs (88):
hsa-miR-1912-3p hsa-miR-7-2-3p hsa-miR-33b-3p hsa-miR-125a-3p hsa-miR-378c hsa-miR-33a-3p hsa-miR-920 hsa-miR-200a-3p hsa-miR-362-3p hsa-miR-4261 hsa-miR-128-3p hsa-miR-29b-2-5p hsa-miR-4300 hsa-miR-670-3p hsa-miR-513b-5p hsa-miR-222-3p hsa-miR-26a-1-3p hsa-miR-1252-5p hsa-miR-2054 hsa-miR-495-3p hsa-miR-664a-3p hsa-miR-369-3p hsa-miR-3202 hsa-miR-342-3p hsa-miR-329-3p
hsa-miR-129-1-3p hsa-miR-10b-3p hsa-miR-422a hsa-miR-502-3p hsa-miR-489-3p hsa-miR-320e hsa-miR-498-5p hsa-miR-323b-3p hsa-miR-759 hsa-miR-31-3p hsa-miR-125b-1-3p hsa-miR-7-1-3p hsa-miR-30d-3p hsa-miR-221-3p hsa-miR-378b hsa-miR-142-3p hsa-miR-26a-2-3p hsa-miR-556-3p hsa-miR-1200 hsa-miR-377-3p hsa-miR-629-3p hsa-miR-337-3p hsa-miR-141-3p hsa-miR-568 hsa-miR-589-3p
hsa-miR-608 hsa-miR-1250-5p hsa-miR-181d-5p hsa-miR-513a-3p hsa-miR-130a-3p hsa-miR-3681-3p hsa-miR-155-3p hsa-miR-1229-3p hsa-miR-548b-3p hsa-miR-3163 hsa-miR-3065-3p hsa-miR-3129-5p hsa-miR-92a-2-5p hsa-miR-4277 hsa-miR-199a-3p hsa-miR-216a-3p hsa-miR-27b-3p hsa-miR-29a-3p hsa-miR-129-2-3p hsa-miR-29c-3p hsa-miR-1248 hsa-miR-4324 hsa-miR-625-3p hsa-miR-1207-3p hsa-miR-4319
hsa-miR-130b-3p hsa-miR-4271 hsa-miR-138-2-3p hsa-miR-494-3p hsa-miR-633 hsa-miR-27a-3p hsa-miR-106b-3p hsa-miR-34b-3p hsa-miR-1287-5p hsa-miR-378a-3p hsa-miR-551b-3p hsa-miR-199b-3p hsa-miR-146b-3p
